L-lactate dehydrogenase (NAD+) activity
Sus scrofa, Gene Ontology annotations

Catalysis of the reaction: (S)-lactate + NAD+ = pyruvate + NADH + H+.

Identifier: GO:0004459
Parent terms: is a L-2-hydroxycarboxylate dehydrogenase (NAD+) activity; is a L-lactate dehydrogenase activity
Aspect: molecular function
Evidence codes: IBA biological aspect of ancestor; IEA electronic annotation; ISS sequence or structural similarity

Genes annotated directly (4):
- LDHB (lactate dehydrogenase B): enables, IEA; IBA; ISS
- LDHA (lactate dehydrogenase A): enables, IEA; ISS
- LDHC (lactate dehydrogenase C): enables, IEA; IBA; ISS
- A0A5G2RCU2: enables, IEA
